# central nervous system neuron axonogenesis (GO:0021955)

Organism: Rattus norvegicus
Source: miEAA, GO Annotations indirect mature

microRNAs (10):
- rno-miR-1-3p
- rno-miR-132-3p
- rno-miR-144-3p
- rno-miR-21-3p
- rno-miR-21-5p
- rno-miR-212-3p
- rno-miR-216a-5p
- rno-miR-26a-5p
- rno-miR-26b-5p
- rno-miR-351-5p
